Organism: Homo sapiens
Source: Probes & Drugs

Targets (5):
- ALAD (aminolevulinate dehydratase): inhibitor
- BLM (BLM RecQ like helicase): biochemical pActivity 8.55
- NFKB1 (nuclear factor kappa B subunit 1): biochemical pActivity 5.05
- NPSR1 (neuropeptide S receptor 1): biochemical pActivity 4.8
- SLC6A1 (solute carrier family 6 member 1): cellular pActivity 4.13

Compound: DAVA
